Organism: Homo sapiens
Source: Enrichr library Rare Diseases AutoRIF ARCHS4 Predictions
Set type: genes associated with a disease
Resource: https://amp.pharm.mssm.edu/geneshot/

Genes (200):
ATP5MC1 APRT MBD3 MZT2B SLC33A2 RNASEH2A RANBP1 MDH2 DHX37 CYC1 RRP1 SSNA1 TMEM161A CENPV PMF1 CHCHD10 ZNHIT1 RUVBL2 PPP5C GTPBP3 POLR2E RPS15 MRPS12 SLC25A10 TSHR
POLD1 TRAP1 SNRPA SLC25A1 MRPS24 GPS1 TOMM40 MRPL4 NT5C3B MNX1 TROAP COMTD1 RPUSD3 TYMS GATD3 THAP7 TIMM50 AURKAIP1 NOC2L CENPM RPUSD1 CCDC86 COX6A1 DDX11 PUSL1
SRM CD320 NTMT1 TRAPPC5 TK1 SLC5A5 METTL26 PGAM5 PLK1 POLD2 UQCC3 POP7 WDR62 PRMT1 COMMD4 C1orf35 SLX1A SIGMAR1 FBL INPP5J TONSL KIF22 CTD-2182N23.1 RNPS1 CCNF
CDT1 ATP5MC2 SPC24 IMP3 EIF5A FOXRED2 NDUFAF3 RAC3 NHP2 PIN1 TG PHB1 FOXE1 E2F1 GADD45GIP1 TUBG1 MCM5 TUFM MRPL41 NUDC RBM42 COL9A3 FOXM1 TCOF1 PA2G4
TMEM147 RRP7A WDR18 GRWD1 CDC20 MRPL28 TMEM134 PTBP1 MIF PMPCA SNRPB SF3A2 ZMYND19 NDUFS8 MRPS2 CLN6 MRPL37 ADISSP NME2 PKMYT1 MPST ESPL1 MRPL12 ATAD3A RPL18
NME4 DCXR NAA10 CHTF18 HSPBP1 SGTA SF3B5 COX5A RPS19BP1 HSD17B10 NDUFS6 RPS2 NAXE KXD1 LAGE3 RPS5 NPM3 CCDC124 THOP1 DBF4B MYBBP1A NTHL1 PSMA7 C1QBP DTYMK
STRA13 TEDC1 PRELID1 DDX54 NUBP2 MLST8 ATAD3B NDUFB10 DNPH1 MRPL52 MRPL38 LSM4 NDUFB11 MZT2A C19orf47 MCM7 CHAF1B DYNC2I2 ADM2 PUF60 TMEM201 RPL8 PUS1 UBE2S CTB-50L17.10
YDJC IFRD2 STOML2 ALYREF ENTREP3 POLR3K ARMC6 SIVA1 H2AX PSMD8 POLR2F LRWD1 LSM7 FARSA MCM2 TIMM13 TPO ADRM1 TIMM17B LIG1 BCAT2 CHCHD2 MRPS34 DHX30 MYBL2

Gene set: Digitorenocerebral syndrome
